# GOBP_POSITIVE_REGULATION_OF_STRESS_ACTIVATED_PROTEIN_KINASE_SIGNALING_CASCADE

Organism: Homo sapiens
Source: MSigDB 2026.2.Hs, GO biological process

positive regulation of stress-activated protein kinase signaling cascade

Members (19):
- ARL6IP5 (ARF like GTPase 6 interacting protein 5)
- CARD9 (caspase recruitment domain family member 9)
- CD36 (CD36 molecule (CD36 blood group))
- EIF2AK2 (eukaryotic translation initiation factor 2 alpha kinase 2)
- IGFBP6 (insulin like growth factor binding protein 6)
- IL26 (interleukin 26)
- INAVA (innate immunity activator)
- KLHDC10 (kelch domain containing 10)
- MAPK8IP2 (mitogen-activated protein kinase 8 interacting protein 2)
- MID1 (midline 1)
- NOD2 (nucleotide binding oligomerization domain containing 2)
- PDCD10 (programmed cell death 10)
- SCIMP (SLP adaptor and CSK interacting membrane protein)
- SEMA4C (semaphorin 4C)
- STK25 (serine/threonine kinase 25)
- TAOK1 (TAO kinase 1)
- TAOK2 (TAO kinase 2)
- TAOK3 (TAO kinase 3)
- TGFB2 (transforming growth factor beta 2)

Exact source: GO:0070304
